# SLF1

Organism: Saccharomyces cerevisiae
Source: YeastEnrichr library PPI Hubs BioGRID 2018
Set type: interaction partners of the named gene

Genes (534):
AAH1, ACL1, ACP1, ADD66, ADH6, ADK1, AHC2, AHP1, AIM29, AIM41, ALB1, ALG14, APS2, APS3, ARA1, ARC15, ARC18, ARF1, ARP2, ASC1, ASK1, ASP3-2, ATG23, ATO2, ATO3,
ATP11, ATP15, ATP18, ATP20, AYR1, BET5, BIL1, BOL2, BSC4, BUD17, BUD23, BUD32, BUG1, CAB5, CCR4, CCW22, CDC21, CDC33, CDC36, CFF1, CHP1, CIS3, CMD1, COA2, COA4,
COF1, COG2, COS8, COX12, COX14, COX15, COX7, CPP1, CPR1, CPR2, CPR6, CPT1, CRM1, CSS3, CTP1, CTR2, CUE1, CUP1-1, CUP2, DAD1, DAD2, DAP1, DDP1, DEF1, DFM1,
DHH1, DIM1, DLS1, DPM1, DPP1, EAF6, ECM15, ECM9, EEB1, EFG1, EFM5, EFM6, EGD2, EMC3, EMC4, EMG1, ERD2, ERG28, ERG8, ERJ5, ERP5, ERV1, ERV14, ERV15, ESS1,
FAU1, FCY1, FMC1, FMP23, FMP32, FMP33, FMP46, FPR1, FSH2, FSH3, FUB1, GCN3, GCN4, GET4, GNA1, GON7, GOS1, GPI15, GRX7, GSP1, GSP2, GSR1, GTF1, GTR1, HHF1,
HHF2, HHT1, HHT2, HIS1, HMF1, HMO1, HMRA1, HNT1, HOT13, HPA3, HSP12, HSP26, HTA1, HTA2, HTB1, HTB2, HTZ1, HUB1, HYR1, IAI11, IAT4, ICY1, IES3, IES4, IES5,
IES6, ILM1, ILT1, ILV6, IMG2, IML3, IMP3, KEG1, KEI1, KGD4, KXD1, LDB18, LDB7, LDO16, LLP1, LNP1, LOT6, LSB5, LSM1, LSM3, LSM4, LSM5, MAD2, MCM16, MCR1,
MDM35, MET14, MEU1, MFA1, MFI2, MGE1, MHR1, MIC10, MIC12, MIX23, MLC1, MLC2, MMF1, MMS2, MPC1, MPT5, MRP10, MRP13, MRP49, MRPL31, MRPL32, MRPL33, MRPL37, MRPL39, MRPL44,
MRPL50, MRPL6, MRPL9, MRPS12, MRX14, MST28, MTQ1, MXR2, NAB2, NAT2, NAT4, NDL1, NHP6B, NIP7, NNF1, NNR1, NNR2, NOP10, NOP6, NPC2, NSG2, NTC20, NTF2, OCA2, OPI10,
OPI3, ORT1, OST5, PAA1, PAB1, PAM16, PAM18, PBN1, PBP4, PCC1, PCL10, PER1, PET54, PEX2, PEX31, PEX39, PFA5, PFD1, PFY1, PGA2, PGA3, PIL1, PLP2, PMP1, PPN2,
PRE3, PRE5, PRS3, PRS4, PTC7, PUF3, PUN1, PUS6, PYP1, QCR7, QRI1, QRI5, RAD2, RAD33, RBL2, RBS1, RCF1, RDL1, REE1, RER1, RFC3, RHB1, RIB5, RIM1, RIM13,
RNH203, RPA12, RPA14, RPB10, RPB11, RPB5, RPC10, RPC19, RPC25, RPL11B, RPL12A, RPL12B, RPL13B, RPL14A, RPL14B, RPL16B, RPL17A, RPL17B, RPL18A, RPL18B, RPL19A, RPL19B, RPL1B, RPL20A, RPL20B,
RPL21B, RPL22B, RPL23A, RPL23B, RPL24B, RPL25, RPL26A, RPL26B, RPL27A, RPL27B, RPL28, RPL29, RPL2A, RPL2B, RPL30, RPL31A, RPL31B, RPL33A, RPL33B, RPL34A, RPL34B, RPL35A, RPL35B, RPL36A, RPL37A,
RPL37B, RPL38, RPL40B, RPL41A, RPL41B, RPL42A, RPL42B, RPL43A, RPL43B, RPL4B, RPL5, RPL6A, RPL7A, RPL7B, RPL8A, RPL8B, RPL9A, RPL9B, RPN10, RPO26, RPP1B, RPS0A, RPS10A, RPS10B, RPS11A,
RPS11B, RPS14A, RPS14B, RPS16A, RPS16B, RPS17A, RPS17B, RPS18A, RPS18B, RPS19A, RPS19B, RPS1A, RPS1B, RPS20, RPS21A, RPS21B, RPS22A, RPS22B, RPS23A, RPS23B, RPS24A, RPS24B, RPS25B, RPS26A, RPS26B,
RPS28A, RPS28B, RPS29A, RPS29B, RPS3, RPS4A, RPS4B, RPS6B, RPS8A, RPS9A, RPS9B, RRD1, RRD2, RRP43, RSM19, RSM27, RUB1, RVS167, RXT3, SAM1, SAM35, SAP30, SAR1, SBH2, SCP1,
SCS22, SCS3, SDD2, SDH5, SDH8, SEC11, SEC13, SEC22, SEC62, SEM1, SEN2, SFA1, SFT1, SGV1, SHE2, SHR3, SHR5, SKP1, SLC1, SML1, SMT3, SMX3, SNA3, SNC1, SNC2,
SND2, SND3, SNG1, SNU13, SOL2, SOL4, SPC25, SRF1, SRP102, SRP14, SRP21, SSB1, SSS1, STF1, SUS1, SWP1, TAD1, TAE1, TAF13, TAF9, TAN1, TCD2, TFS1, THG1, TIF11,
TIF2, TIF34, TIF4631, TIM23, TIM8, TIM9, TIP41, TLG1, TMA10, TMA19, TMA22, TMA7, TOM22, TOM6, TOS6, TRR2, TRS23, TRS33, TUM1, TVP18, TVP38, UBC7, UBC9, UGA1, UIP3,
ULP2, URM1, VAM6, VEL1, VMA11, VMA22, VMA4, VMA7, VMA8, VMA9, VPH2, VPS20, VPS51, VTC1, XPT1, YBL028C, YBR013C, YBR090C, YCR043C, YDC1, YDL012C, YDR114C, YDR248C, YER010C, YET3,
YGL108C, YGR035C, YGR204C-A, YHL048C-A, YHR175W-A, YIP3, YIP5, YIR016W, YKE2, YKL033W-A, YKL106C-A, YKT6, YLR179C, YLR257W, YLR326W, YMR090W, YNL067W-B, YNL165W, YOP1, YOR111W, YOR387C, YPL071C, YPR063C, YPR071W, YPT1,
YPT10, YPT31, YPT32, YRA1, YSC83, ZIM17, ZPS1, ZRT2, ZTA1
